GO term: glycine binding
Species: Danio rerio
Database: Gene Ontology annotations
Description: Binding to glycine, aminoethanoic acid.
Identifier: GO:0016594
Synonyms: aminoacetic acid binding; aminoethanoic acid binding; Gly binding
Parent terms: is a amino acid binding; is a carboxylic acid binding; is a cation binding
Aspect: molecular function
Evidence codes: IDA direct assay; IEA electronic annotation

Genes annotated directly (4):
- glra4b (glycine receptor, alpha 4b): enables, IEA
- glra3 (glycine receptor, alpha 3): enables, IEA
- glra1 (glycine receptor, alpha 1): enables, IDA PMID:26344198; IDA PMID:33617876; IEA
- glra4a (glycine receptor, alpha 4a): enables, IEA
